Organism: Xenopus laevis
Source: Alliance of Genome Resources disease annotations
Evidence codes: IEA electronic annotation

Associated genes (1):
- ccdc34.S (coiled-coil domain containing 34 S homeolog): implicated via orthology, IEA based on CCDC34 (Hsa)

Disease: spermatogenic failure 76
A spermatogenic failure characterized by oligoasthenoteratozoospermia that has material basis in homozygous mutation in the CCDC34 gene on chromosome 11p14.1.
Identifier: DOID:0070575
Synonyms: SPGF76
Parent terms: is a autosomal recessive disease; is a spermatogenic failure
